Transcription factor: CUP2 (Cup2p)
Organism: Saccharomyces cerevisiae
Source: TFLink, small-scale evidence

Targets (8):
- AFT1 (DNA-binding transcription factor AFT1): array technology/partial DNA sequence identification by hybridization,tag visualisation by enzyme assay [Yeastract]; PMID 24170807, 20385592, 29604179
- CRS5 (pseudo): northern blot [Yeastract]; PMID 7929222, 24170807
- CUP1-1 (metallothionein CUP1-1): array technology/partial DNA sequence identification by hybridization,chromatin immunoprecipitation assay,fluorescence recovery after photobleaching,northern blot,tag visualisation [Yeastract]; PMID 30318444, 3043194, 16278453, 16880382, 24170807, 18218898
- CUP1-2 (metallothionein CUP1-2): array technology/partial DNA sequence identification by hybridization,fluorescence recovery after photobleaching,northern blot [Yeastract]; PMID 18218898, 3043194, 24170807, 16880382
- CUP2 (Cup2p): array technology/partial DNA sequence identification by hybridization,imaging technique [Yeastract]; PMID 24170807, 20385592, 16880382, 27566148
- FET3 (ferroxidase FET3): nuclease assay,reverse transcription pcr,western blot [Yeastract]; PMID 24170807, 10922376, 29604179
- SOD1 (superoxide dismutase SOD1): array technology/partial DNA sequence identification by hybridization,footprinting,northern blot [Yeastract]; PMID 24170807, 1991520, 20385592, 1924315
- TIS11 (Tis11p): array technology/partial DNA sequence identification by hybridization,reverse transcription pcr,western blot [Yeastract]; PMID 24170807, 29604179, 16880382
